ZNF526 (zinc finger protein 526)
Homo sapiens, ChEA3 tissue library, hematopoietic

Content: genes co-expressed with the factor in samples of this tissue

Co-expressed genes (300):
SSTR2, PDE4C, MOGAT3, TCF23, TFAP4, FBXO27, AC016712.1, HAP1, DRAXIN, DACT3, ACBD7, PGBD5, CHST6, GTF2IRD1, SLC28A2, ZNF382, CA5A, BMPR1A, CPT1C, SCRG1, PRR27, PCDHB1, MAST1, GGT6, CFAP221,
RP11-382D8.5, RP11-286N22.8, MYO15A, MOBP, CYP2B7P, RIMS2, TACC2, CLCN2, ZNF19, AC073065.3, SH2D3A, TLCD2, TMEM130, TSPAN10, SULT2A1, PLA2G4C, MYCBPAP, USHBP1, GLB1L3, SCIN, YWHAQP5, HES2, MYH7B, CCDC142, HAMP,
CA6, PLPP2, RPLP0P2, SYNPO2L, STMND1, VSTM4, TYRO3, CTRC, MAS1, MDS2, ADAM29, ZNF843, SLC1A6, GHR, PCDHA10, DFFB, KIR3DX1, RBFOX3, CACNA1A, P2RX5-TAX1BP3, TRIM16L, CFAP74, FITM2, LRRC36, SLC52A1,
CYP3A43, C2orf92, C3orf70, ADAMTS4, SLC29A4, FER1L4, RP11-473P24.2, MTFMT, RSPH10B2, CCDC27, PCDHA4, RNF207, HCAR1, RSPH10B, CYP17A1, DMC1, SAMD5, SPIRE2, KCNK3, IYD, ONECUT3, MPLKIP, C5AR2, MARVELD3, CCDC40,
TMEM169, PRKN, ZFP42, MRPS17P1, DDX25, OTUD7B, GTF2IRD2, NPFFR1, PCDHGA8, RBM22P2, BSND, LYPD5, C6orf132, CEACAM22P, CCBE1, ZNF385C, LRRC74B, Z97634.3, PRSS27, TTYH1, HERC2P8, PIGR, GFOD2, RP13-130D24.1, ZNF713,
FLJ42102, DPF1, XKR4, SVOP, ZBTB8B, PTPN3, HSPA4L, CATSPERG, MAPK13, HERC2P5, KCNE4, DNAL1, CAMK2B, DENND2A, DNAJC22, METTL2B, CABP4, DENND2C, SLC7A14, PDP2, KLC3, ZNF774, SLC24A2, WDR31, DMWD,
LGSN, BCAS4, DNAH7, ZNF969P, LGI1, AKR1D1, SIM2, GPLD1, PDLIM3, TMC7, ANKS4B, GIPR, TSLIG3C, EML1, KCTD19, HMGB1P39, ASB18, ZNF793, EFCAB12, LINC03042, PRR19, CCDC198, CHST5, TNNT2, RP1-296G17.3,
TPTE2P2, CEACAM19, RP11-15G8.1, ZNF283, CX3CL1, TERB1, LEP, RERG, TMEM105, NPTXR, SLC16A10, NRXN3, SLC36A2, ARHGEF4, ATP6V0D2, SCN3B, RGS9, PGM5P2, PCDHA9, ATCAY, ADGRF1, AC013470.8, CTC-543D15.1, RNF222, COL27A1,
BNIP3P28, RAB42, SLC1A2, LRRC74BNL, MOCS3, ZDHHC8BP, ARPIN, FFAR2, LUZP2, PSPN, SYP, PTGR2, AC110926.4, STRC, SHISAL2A, SLITRK5, OPA3, RP11-44F14.1, ITIH5, RP11-2I17.1, STRA6, KCNJ5, ADCY2, FUT2, HMGB1P8,
ZFP14, RAB36, ZNF483, DAPK2, GEMIN6, RP11-820K3.3, BNIP3P37, PTK6, CEP76, MAGEA10, GALR1, ZBTB8A, OPRD1, TMEM145, MGAT4C, PROM2, AARD, MAPT, FBXW10, PKD1L2, C1QTNF6, KCNJ6, AL354828.2, CCDC38, ZNF221,
AACS, DISP2, SLC51A, IQANK1, HRH4, DOCK8-AS1, CA14, MISO1, TMEM213, AC009967.3, HMGN2P46, TNIP3, ZNF716, SHISA9, ZNF556, RP11-347C12.3, ZNF674, SV2C, WTIP, SCN2B, TINCR, SLC47A1, NR1I3, A1BG, CYP2B6,
CTD-2547L16.3, FLT3LG, AC005176.2, FRMPD1, MAGI2, ACOXL, APOC1P1, CDH17, RP11-209M4.1, ABCA8, ZNF554, METTL22, LRRN4CL, ANKS1B, SLC25A42, GPR83, CORIN, OLAH, RFTN2, KCNH6, ERN2, TRIM73, AC092933.4, GALNT16, RP11-617J18.1
